Organism: Mus musculus
Source: Gene Ontology annotations
Aspect: biological process
Evidence codes: IBA biological aspect of ancestor; IEA electronic annotation; ISO sequence orthology; ISS sequence or structural similarity

Genes annotated directly (10):
- Il15ra (interleukin 15 receptor, alpha chain): acts upstream of or within, ISO | involved in, IEA; IBA; ISO
- Jak3 (Janus kinase 3): acts upstream of or within, ISO | involved in, ISO
- Il2rg (interleukin 2 receptor, gamma chain): involved in, ISS; IEA; ISO
- Plcb1 (phospholipase C, beta 1): involved in, ISS; IEA; ISO
- Cd4 (CD4 antigen): involved in, IBA; IEA; ISO
- Il15 (interleukin 15): involved in, ISS; IEA; ISO
- Il2rb (interleukin 2 receptor, beta chain): acts upstream of or within, ISO | involved in, ISS; IEA; ISO
- Stat5a (signal transducer and activator of transcription 5A): involved in, IEA; ISO
- Stat3 (signal transducer and activator of transcription 3): involved in, ISO
- Jak1 (Janus kinase 1): acts upstream of or within, ISO | involved in, ISO

GO term: interleukin-15-mediated signaling pathway
The series of molecular signals initiated by interleukin-15 binding to its receptor on the surface of a target cell, and ending with the regulation of a downstream cellular process, e.g. transcription.
Identifier: GO:0035723
Synonyms: IL-15-mediated signaling pathway; interleukin-15-mediated signalling pathway
Parent terms: is a cytokine-mediated signaling pathway; part of cellular response to interleukin-15
